renal phosphate ion absorption
Gallus gallus, Gene Ontology annotations

A renal system process in which phosphate ions are taken up from the collecting ducts and proximal and distal loops of the nephron. In non-mammalian species, absorption may occur in related structures.

Identifier: GO:0097291
Synonyms: renal phosphate absorption
Parent terms: is a renal absorption
Aspect: biological process
Evidence codes: IEA electronic annotation

Genes annotated directly (1):
- SLC9A3R1 (SLC9A3 regulator 1): involved in, IEA
